# negative regulation of insulin secretion

Organism: Homo sapiens
Source: Harmonizome dataset GO Biological Process Annotations 2023
Set type: biological process
Association: gene-biological process associations from curated gene annotations
Measurement: association by literature curation

Any process that stops, prevents, or reduces the frequency, rate or extent of the regulated release of insulin. (Gene Ontology, GO_0046676)

Genes (18):
ADRA2A, BMP8A, CCN3, CHGA, FAM3D, FOXO1, INHBB, IRS1, KCNB1, KCNJ11, KLF7, MIDN, PIM3, PRKN, PSMD9, REST, SFRP1, SIRT4

Link: http://amigo.geneontology.org/amigo/term/GO_0046676
